# dyschromatosis, ichthyosis, deafness, and atopic disease

Organism: Homo sapiens
Source: Alliance of Genome Resources disease annotations
Evidence codes: IAGP association of genotype and phenotype

A syndrome characterized by generalized hyperpigmentation with hypopigmented spots, ichthyosis, sensorineural hearing loss, atopic dermatitis, asthma, and allergic rhinitis that has material basis in compound heterozygous mutation in the OSBPL2 gene on chromosome 20q13.

Associated genes (1):
- OSBPL2 (oxysterol binding protein like 2): implicated, IAGP

Identifier: DOID:0070723
Synonyms: DIDA
Parent terms: is a autosomal recessive disease; is a syndrome
